microRNA set: COA5
Species: Homo sapiens
Database: miEAA, miRTarBase mature

microRNAs (9):
- hsa-miR-30c-1-3p
- hsa-miR-30c-2-3p
- hsa-miR-8085
- hsa-miR-6731-5p
- hsa-miR-6871-5p
- hsa-miR-450b-5p
- hsa-miR-548aw
- hsa-miR-6878-5p
- hsa-miR-6788-5p
